Gene list: PMC5955399-oncotarget-09-23274-s008.xlsx-up In 0Bv0A-Respiratory Electron Transport Pathway P 4 2E-11
Species: Homo sapiens
Database: Enrichr library Rummagene signatures
Study: PMC5955399
Set type: gene sets mined from supplementary tables of open-access papers
Resource: https://rummagene.com/

Labelled up (16):
- COXFA4 (cytochrome c oxidase associated subunit FA4)
- UQCRHL (ubiquinol-cytochrome c reductase hinge protein like)
- NDUFA12 (NADH:ubiquinone oxidoreductase subunit A12)
- NDUFAF3 (NADH:ubiquinone oxidoreductase complex assembly factor 3)
- UQCRH (ubiquinol-cytochrome c reductase hinge protein)
- COX7C (cytochrome c oxidase subunit 7C)
- NDUFB3 (NADH:ubiquinone oxidoreductase subunit B3)
- NDUFAF2 (NADH:ubiquinone oxidoreductase complex assembly factor 2)
- COX6C (cytochrome c oxidase subunit 6C)
- COX4I1 (cytochrome c oxidase subunit 4I1)
- COX20 (cytochrome c oxidase assembly factor COX20)
- NDUFA6 (NADH:ubiquinone oxidoreductase subunit A6)
- NDUFV3 (NADH:ubiquinone oxidoreductase subunit V3)
- NDUFA1 (NADH:ubiquinone oxidoreductase subunit A1)
- COX7B (cytochrome c oxidase subunit 7B)
- UQCRQ (ubiquinol-cytochrome c reductase complex III subunit VII)
